# negative regulation of cellular protein catabolic process

Organism: Homo sapiens
Source: Harmonizome dataset GO Biological Process Annotations
Set type: biological process
Association: gene-biological process associations from curated gene annotations
Measurement: association by literature curation

Any process that stops, prevents or reduces the frequency, rate or extent of cellular protein catabolic process. (Gene Ontology, GO_1903363)

Genes (72):
- BAG6 (BAG cochaperone 6)
- TRIM39 (tripartite motif containing 39)
- CENPF (centromere protein F)
- UBE2E1 (ubiquitin conjugating enzyme E2 E1)
- DAB2IP (DAB2 interacting protein)
- MAD1L1 (mitotic arrest deficient 1 like 1)
- BUB1B (BUB1 mitotic checkpoint serine/threonine kinase B)
- PBK (PDZ binding kinase)
- ANXA2 (annexin A2)
- ATM (ATM serine/threonine kinase)
- SUFU (SUFU negative regulator of hedgehog signaling)
- FURIN (furin, paired basic amino acid cleaving enzyme)
- MAD2L1 (mitotic arrest deficient 2 like 1)
- CDC16 (cell division cycle 16)
- GIPC1 (GIPC PDZ domain containing family member 1)
- PSMF1 (proteasome inhibitor subunit 1)
- ANAPC11 (anaphase promoting complex subunit 11)
- ANAPC10 (anaphase promoting complex subunit 10)
- PLK1 (polo like kinase 1)
- PARK7 (Parkinsonism associated deglycase)
- PRKCG (protein kinase C gamma)
- UBE2C (ubiquitin conjugating enzyme E2 C)
- FBXO5 (F-box protein 5)
- NELL1 (neural EGFL like 1)
- ANAPC1 (anaphase promoting complex subunit 1)
- RGP1 (RGP1 partner of RAB6A GEF complex)
- ANAPC4 (anaphase promoting complex subunit 4)
- PSMG2 (proteasome assembly chaperone 2)
- GABARAPL2 (GABA type A receptor associated protein like 2)
- CCAR2 (cell cycle and apoptosis regulator 2)
- CDC23 (cell division cycle 23)
- WNT1 (Wnt family member 1)
- CDC27 (cell division cycle 27)
- TTK (TTK protein kinase)
- HSP90AB1 (heat shock protein 90 alpha family class B member 1)
- USP14 (ubiquitin specific peptidase 14)
- ATRAID (all-trans retinoic acid induced differentiation factor)
- STIL (STIL centriolar assembly protein)
- ANAPC5 (anaphase promoting complex subunit 5)
- CSNK2A1 (casein kinase 2 alpha 1)
- BUB3 (BUB3 mitotic checkpoint protein)
- TLK2 (tousled like kinase 2)
- MAD2L2 (mitotic arrest deficient 2 like 2)
- RIC1 (RIC1 partner of RAB6A GEF complex)
- CDC20 (cell division cycle 20)
- PDCL3 (phosducin like 3)
- TAF9 (TATA-box binding protein associated factor 9)
- PSEN1 (presenilin 1)
- WAC (WW domain containing adaptor with coiled-coil)
- ANAPC7 (anaphase promoting complex subunit 7)
- APC (APC regulator of Wnt signaling pathway)
- N4BP1 (NEDD4 binding protein 1)
- PML (PML nuclear body scaffold)
- SVIP (small VCP interacting protein)
- CDC26 (cell division cycle 26)
- OPHN1 (oligophrenin 1)
- BAG5 (BAG cochaperone 5)
- FHIT (fragile histidine triad diadenosine triphosphatase)
- TEX14 (testis expressed 14, intercellular bridge forming factor)
- TPR (translocated promoter region, nuclear basket protein)
- SHH (sonic hedgehog signaling molecule)
- UBE2D1 (ubiquitin conjugating enzyme E2 D1)
- ANAPC2 (anaphase promoting complex subunit 2)
- BUB1 (BUB1 mitotic checkpoint serine/threonine kinase)
- UBXN1 (UBX domain protein 1)
- CSNK2A2 (casein kinase 2 alpha 2)
- CDK5RAP3 (CDK5 regulatory subunit associated protein 3)
- SENP1 (SUMO specific peptidase 1)
- KLHL22 (kelch like family member 22)
- HFE (homeostatic iron regulator)
- ZNF207 (zinc finger protein 207)
- USP44 (ubiquitin specific peptidase 44)

Link: http://amigo.geneontology.org/amigo/term/GO:1903363
